Organism: Homo sapiens
Source: DSigDB
Evidence: text mining of abstracts

Genes named with it (3):
- DDR2 (discoidin domain receptor tyrosine kinase 2): PMID 20496830, 21315169, 23641020, 20444277, 21205923, 21205924
- PDE4A (phosphodiesterase 4A): PMID 19650853, 22036845, 21382614, 24785301, 24785301, 21563134
- TNF (tumor necrosis factor): PMID 19650853, 23148608, 23148608, 20444277, 21205923

Compound: Cilomilast
